netrin-activated signaling pathway
Xenopus tropicalis, Gene Ontology annotations

The series of molecular signals initiated by the binding of a netrin protein to its receptor on the surface of the target cell, and ending with the regulation of a downstream cellular process, e.g. transcription. Netrins can act as chemoattractant signals for some cells and chemorepellent signals for others. Netrins also have roles outside of cell and axon guidance.

Identifier: GO:0038007
Synonyms: netrin signaling pathway; netrin-activated signal transduction pathway; netrin-activated signalling pathway; netrin-mediated signaling pathway
Parent terms: is a cell surface receptor signaling pathway
Aspect: biological process
Evidence codes: IEA electronic annotation

Genes annotated directly: acts upstream of or within, IEA (4):
- unc5a (unc-5 netrin receptor A)
- unc5b (unc-5 netrin receptor B)
- unc5c (unc-5 netrin receptor C)
- unc5d (unc-5 netrin receptor D)
